NarL iModulon
Pseudomonas aeruginosa PAO1, iModulonDB, dataset precise411

Regulator: Dnr or NarL
Function: Denitrification (Nitrate)
Category: Amino Acid and Nucleotide Biosynthesis
Overlap with the known regulon: precision 62%, recall 20%
Method: independent component analysis of an RNA expression compendium
Expression variance explained: 0.27%

Member genes:
- narG (PA3875): respiratory nitrate reductase subunit alpha [Energy production and conversion]
- narK2 (PA3876): nitrite extrusion protein 2 [Inorganic ion transport and metabolism]
- narK1 (PA3877): nitrite extrusion protein 1 [Inorganic ion transport and metabolism]
- PA3911: hypothetical protein [Lipid transport and metabolism]
- PA3912: hypothetical protein [Post-translational modification, protein turnover,and chaperones]
- moeA1 (PA3914): molybdenum cofactor biosynthesis protein A [Coenzyme transport and metabolism]
- moaB1 (PA3915): molybdopterin biosynthesis protein B [Coenzyme transport and metabolism]
- PA4357: hypothetical protein [Transcription]
